Organism: Homo sapiens
Source: Enrichr library Rare Diseases AutoRIF ARCHS4 Predictions
Set type: genes associated with a disease
Resource: https://amp.pharm.mssm.edu/geneshot/

Genes (200):
RAI1, TOM1L2, NUMA1, PIEZO1, NDST1, PLEKHM2, SEC16A, MAN1B1, LRP5, CEP170B, PTMS, ADGRA2, CDC42BPB, GAS2L1, SCRIB, LTBP3, SEC61A1, PLXNB2, BCL9L, MOGS, SYMPK, INPPL1, UPF1, NFIX, SLC12A4,
MYO1C, ATRN, PRRC2A, NIBAN2, ANAPC2, MLLT1, NACC1, MYH9, NOMO2, SCAF1, ARHGAP35, RP11-958N24.1, SRCAP, SERPINH1, ZDHHC5, ARHGEF17, HSPG2, STK25, PRKCSH, SUPT6H, SMTN, MRC2, MINK1, DAPK3, GNA11,
MTCL2, EPHB4, JAG2, SURF4, ANKRD52, PTPA, SBF1, PHRF1, GIPC1, DAG1, SLC4A2, CHPF2, MAST2, SAMD4B, LAMB2, SDF4, ACAP3, SYNPO, MGAT4B, MAP3K6, TMEM184B, COL5A1, SH3PXD2A, MFN2, INF2,
PTPN23, SLC27A4, HUWE1, GIT1, CLUH, HTT, NFE2L1, COL16A1, BOK, PLEKHG5, SLC39A7, NUCB1, LMNA, JUP, TBC1D9B, ATN1, FKBP10, SUPT5H, FAM168B, FLNB, ZC3H7B, ATP2A2, AP3D1, RUSF1, PKD1P1,
PSMD3, LZTS2, NID1, RANGAP1, CENPB, TEAD3, SPTAN1, TSPAN9, NOP9, KDM5C, PRKACA, BTBD2, AKT1S1, ARF3, GPR107, HDLBP, EIF4G1, SLC9A1, ERF, TNRC18, ACTN4, FGFRL1, RAB11FIP5, REXO1, PLXNA1,
SELENON, GBF1, ECE1, BCAR1, NEURL4, CAPNS1, GPC1, CAMTA2, TAOK2, DVL3, KLC2, ZSWIM8, SH3GLB2, SIN3B, STRN4, DVL1, PCNX3, PPP1R12C, PRR12, LAMB1, GCN1, PKD1, ARFGAP1, MTSS2, NCOR2,
RRBP1, PLOD1, DOCK6, ATXN7L3, NFIC, TNS2, ACIN1, HS6ST1, PTK7, LAMC1, SNX33, INTS1, ZNF768, CDC42EP1, AKT1, DAB2IP, SORBS3, SP6, CSRP1, CLPTM1, BAG6, TMEM63B, MEGF8, ARHGEF25, CHPF,
PIP5K1C, KIF1C, GTF3C1, COL18A1, CNOT12, ATXN2L, BCL2L2, CTNND1, P4HB, CTIF, APP, SKI, FBXL19, PRRC2B, LAMA5, MAP4, GANAB, POLR2A, ATG9A, MPRIP, CARM1, SMG5, ABL1, SREBF2, LRP1

Set: Tricho-dento-osseous syndrome
